Gene group: Solute carrier family 57, NIPA-like magnesium transporters (SLC57, NIPA)
Species: Homo sapiens
Database: HGNC gene groups
Description: References: PMID:18667602.
Identifier: HGNC group 2206
Parent terms: subgroup of Solute carrier families (SLC)

Members (6):
- NIPAL4 (NIPA like domain containing 4)
- NIPAL2 (NIPA like domain containing 2)
- NIPA2 (NIPA magnesium transporter 2)
- NIPAL1 (NIPA like domain containing 1)
- NIPAL3 (NIPA like domain containing 3)
- NIPA1 (NIPA magnesium transporter 1)
